GO term: regulation of dendritic spine morphogenesis
Species: Xenopus tropicalis
Database: Gene Ontology annotations
Description: Any process that modulates the rate, frequency, or extent of dendritic spine morphogenesis, the process in which the anatomical structures of a dendritic spine are generated and organized. A dendritic spine is a protrusion from a dendrite and a specialized subcellular compartment involved in synaptic transmission.
Identifier: GO:0061001
Parent terms: is a regulation of neuron projection development; is a regulation of anatomical structure morphogenesis; is a regulation of postsynapse organization
Regulates: regulates dendritic spine morphogenesis
Child terms with annotated genes: positive regulation of dendritic spine morphogenesis (3)
Aspect: biological process
Evidence codes: IBA biological aspect of ancestor

Genes annotated directly: involved in, IBA (7):
lzts3 arhgap33 arhgap44 arhgap32 tanc2 srcin1 sipa1l1

Further genes annotated to more specific terms (3):
dbn1, dbnl, LOC101734770
